Organism: Escherichia coli K-12
Source: Gene Ontology annotations
Aspect: biological process
Evidence codes: IBA biological aspect of ancestor; IDA direct assay; IEA electronic annotation; IMP mutant phenotype

Genes annotated directly (2):
- narJ: acts upstream of or within, IMP PMID:8793883 | involved in, IDA PMID:9305880; IEA; IBA
- narW (NarW, putative private chaperone for NarZ nitrate reductase subunit): involved in, IEA; IBA

GO term: chaperone-mediated protein complex assembly
The aggregation, arrangement and bonding together of a set of components to form a protein complex, mediated by chaperone molecules that do not form part of the finished complex.
Identifier: GO:0051131
Synonyms: cellular chaperone-mediated protein complex assembly; protein complex assembly, multichaperone pathway
Parent terms: is a protein-containing complex assembly
